Fc-epsilon receptor signaling pathway
Canis lupus familiaris, Gene Ontology annotations

The series of molecular signals initiated by the binding of the Fc portion of immunoglobulin E (IgE) to an Fc-epsilon receptor on the surface of a target cell, and ending with the regulation of a downstream cellular process, e.g. transcription. The Fc portion of an immunoglobulin is its C-terminal constant region.

Identifier: GO:0038095
Synonyms: Fc-epsilon receptor signalling pathway
Parent terms: is a Fc receptor signaling pathway
Child terms with annotated genes: positive regulation of mast cell activation by Fc-epsilon receptor signaling pathway (1)
Aspect: biological process
Evidence codes: IBA biological aspect of ancestor; IEA electronic annotation

Genes annotated directly (4):
- FCER1A (Fc epsilon receptor Ia): involved in, IEA
- FCER1G (Fc epsilon receptor Ig): involved in, IBA; IEA
- FCER2 (Fc epsilon receptor II): involved in, IEA
- FER (FER tyrosine kinase): involved in, IBA; IEA

Further genes annotated to more specific terms (1):
- NR4A3 (nuclear receptor subfamily 4 group A member 3)
